MAF bZIP transcription factor family  (MAF)
Homo sapiens, HGNC gene groups

References: PMID:9397686.

Identifier: HGNC group 2262
Parent terms: subgroup of Basic leucine zipper proteins
Child terms with annotated genes: Small MAF bZIP transcription factor family (3); Large MAF bZIP transcription factor family (4)

Small MAF bZIP transcription factor family (3):
MAFF, MAFG, MAFK

Large MAF bZIP transcription factor family (4):
- MAF (MAF bZIP transcription factor)
- MAFA (MAF bZIP transcription factor A)
- MAFB (MAF bZIP transcription factor B)
- NRL (neural retina leucine zipper)
